Organism: Homo sapiens
Source: MSigDB 2026.2.Hs, GO cellular component

Members (257):
TRADD, JAK1, GNG5B, TRAF3, CFP, DNAJB2, DSG1, LILRB4, KDSR, KXD1, PPP3CA, CDH1, BIRC2, GNG2, GNAT3, CACNB4, BORCS7, RGS16, PTPN4, ESYT2, PI4KB, ALG1, FER, CHMP7, PTPN3,
RPS28, GFAP, CNR2, GNG12, FES, SNAPIN, STAC3, TIRAP, OSBPL2, CHUK, PPP1R9B, LDLRAP1, STARD3, GNAT1, RNF31, EFCAB7, GNGT2, PKD2, RASAL3, ARF1, SPTSSA, ALG2, RGS1, CHMP4A, ADCY3,
GNAI2, STAC2, TYK2, MYH9, PITPNM2, SPPL2A, NTSR1, VAMP4, GNB2, GNAO1, CHMP4B, GNAT2, ESYT3, TRAF2, SPPL2B, VAPA, MICALL1, RGS20, RGS21, CHMP4BP1, KAT2A, BECN1, STAC, SPTB, CERK,
PLEKHA4, KIT, BLOC1S1, MIEN1, HMGCR, SYT6, JAK3, AJAP1, GNB4, RPL27, FARP1, CDK16, EEF1A1, CGAS, MYD88, BLOC1S2, GPHN, LRRK2, GNG7, FADD, GNA11, PTPN22, LYN, SQLE, CD2,
GNG3, PLCD4, GNA13, RASGRP4, GM2A, GNG8, HK1, HCK, GNA14, GNG4, RPS26, JAK2, SNX18, PLCB3, SPTLC1, GCK, JUP, QTRT1, AP2B1, BORCS6, CERS4, AP2A1, GEM, MYO1F, KCNAB2,
CERS1, PRMT8, GNRH1, SAMD10, ITPR3, SOCS3, RGS4, GNG10, GNAI3, KCNAB1, CHMP4C, PLCD1, S100A6, OTULINL, GNAI1, CERS2, DIABLO, TGM3, KRAS, PTPN1, RACGAP1, C2CD2L, DNAJA3, RGS18, SNAP23,
TRAF5, GNAL, RAB21, EPM2AIP1, LSS, GNAQ, GNAZ, CERS5, FKBP1A, AP2A2, SAMD12, GNA12, PTP4A1, HM13, BAIAP2, RGS8, QTRT2, BORCS8, CDIP1, SPTA1, CARMIL2, AP2M1, GNB3, EEF1A2, GRK2,
GNGT1, PKP4, CYTH1, PGM5, ALG13, BORCS5, STX1A, PTPN7, RGS19, LITAFD, NCF1, ACP1, RGS13, RGS17, IQGAP1, RPS29, SPPL2C, PLCD3, RGS5, IKBKB, SLC4A1, SHROOM4, CFB, AP4B1, MYH10,
GNG11, RAB5A, LITAF, HKDC1, MYZAP, TRAF6, SPTLC2, MAP2K2, GNB1, HID1, CNP, FDFT1, RGS2, GPR88, DEGS1, SYAP1, TH, G6PD, ALOX15, C3, NPC1, HTRA2, RHOA, ASPSCR1, PALM,
ALG5, PTEN, KCNIP1, MCF2L, AP2S1, HK2, ANK1, GNA15, GNG14, DLG1, EPM2A, EPN3, AKAP5, TRAF3IP2, NPHS2, HK3, NLRP10, SPPL3, RYR2, GNAS, SNX5, DNAJA1, GNB5, FERMT2, GNG13,
ATP2C2, THADA, RASA3, PTPRC, GNG5, ALG14, CYLD

Gene set: GOCC_CYTOPLASMIC_SIDE_OF_MEMBRANE
cytoplasmic side of membrane
Exact source: GO:0098562
